# ZR751

Organism: Homo sapiens
Source: Harmonizome dataset CCLE Cell Line Gene Mutation Profiles
Set type: cell line
Association: gene-cell line associations by mutation of gene in cell line
Measurement: gene mutation by hybrid capture sequencing

Genes (52):
CDK13, NR1H2, GUCY2C, PTEN, NFIA, PIK3R1, CHD1, CLTCL1, STK31, FN1, ILK, DCLK2, ZNF521, ETV1, MAPKAPK3, HNF1A, ASPH, KLK7, DMPK, PKMYT1, ADAM28, ADAM17, EPHB6, RARB, NCAM1,
BCR, TRPS1, PRKCH, VEGFC, ITPR2, MAP3K14, HEPH, VPS13B, CLK3, ALPK2, PIK3C2G, MAP3K1, HRAS, EPHA6, CACNB2, MYLK, HIF1A, HSP90B1, RPS6KL1, GRIA3, PMS1, CHD9, EIF4E, LRP1B, RPS6KA5,
MECOM, PAX3
